Experiment (factor, PMID, method, cell type, species): GABPA 20460467 CHIPSEQ MEF MOUSE
Species: Mus musculus (genes given as human orthologs)
Database: ChEA3, literature ChIP-seq library
Content: genes bound by the factor in one published ChIP-seq study

Putative targets (945):
INF2 FKBPL ATG5 CLDN4 PPM1D KCNH5 RPS6 IRAG1 EPM2A RASA4 OSGIN1 STARD13 HIPK2 GRB14 KHDRBS3 MMD CCNT2 CHRM3 ZYX ESD NRXN1 RPL10A LCP1 DPPA4 LRRK1
PAM TERF2 CKAP2L SPP2 MYH9 APPBP2 SOX13 SLC22A23 IVD LEFTY1 BBS5 BAX PCDH20 PGD RGS10 MAP3K4 PGAP1 HS3ST5 EEIG1 ZSCAN12 FSCN1 IL33 IGF1 CASP6 PLPP2
FOXQ1 ATRNL1 FGF7 COMMD6 OASL EPHX1 ZDHHC20 GPC6 PRRT1 MAT2B PHOSPHO1 ASF1A ABCA12 TSPAN2 KTN1 PIK3CG WASF1 MRPS18A TMEFF2 MCM9 HFE ZNRF3 SFRP2 APPL2 YES1
ZFPM2 SLC67A2 SCFD2 RGMA SNRPD3 CPT1A HECA TBC1D23 RAB24 SLC1A4 PLEKHA3 SLMAP TUBE1 SNX13 SPIC BUD31 CHN2 CRIM1 SLC25A30 MATN2 AKAP7 CAVIN3 INSIG2 SCAMP1 PRRX1
PPP4R2 NIPAL2 EHF SERPINA12 GORAB AHR CREM LNX1 STRN PKM GSTM3 GBE1 FRMD6 DAPK1 ATF1 STXBP5L BCL2L14 PPP2R5E MAML2 SSPN KCNH3 CCL1 ETAA1 SLC6A5 SYNPO2
SGK1 LBH CHIC2 ANXA1 SOCS3 CTNNA1 OSCAR CACNA1D DCLK2 ADAT2 ECD CILK1 ADCY1 TXNDC5 GIPC2 TUBB3 BMP6 ARHGAP23 SLC35E3 LRRC4C PHYHIPL ALDH8A1 RMDN2 DYNLL2 ST7
GABARAPL1 SHISA2 SIM1 FSHR NTS ZBTB20 UNC5B TBCE NEUROD4 EPS8L3 WDSUB1 SAMD5 UBE2V2 CEP290 RABEP1 JAG1 SUB1 GAS1 TMEM64 MLYCD ABCC4 IL15 SP3 WASHC3 HABP2
CSTF2T MAP3K1 FOXP1 L3MBTL3 TOGARAM2 BCL6 SH3RF2 GLIS3 CD164 TCF4 UBE2Z FN1 PDGFC PAH AVPI1 STIM2 ERCC4 RAB3GAP1 VCAN NQO1 ABCB6 TCFL5 CYP1B1 MDM2 FCHSD2
OXR1 HMOX1 DUSP1 KLHDC8A RTP4 FGF10 MMADHC AGL PTGIR TMTC4 FAT4 DAB2IP SUMO2 E2F6 RNF115 COQ8A TOM1 COQ7 KCNV1 ZZEF1 RASSF8 MAMDC2 HAS2 GPR161 AKT3
MREG PLXNA2 APIP PTTG1IP SYNJ2 CEP70 PHLDA1 ARHGEF28 ARRDC4 SMNDC1 TPM1 UBR5 MN1 SRA1 PTX3 SGO2 CDC42BPA POU2F1 ABCB9 TMTC2 CDC34 RAI14 CREG1 GPT2 RNF139
ARFGAP3 MUC20 TRAM2 USP42 DOCK5 VEGFC TMEM117 SSR3 COL5A1 LIFR TMC6 USPL1 ZWINT CAVIN2 ABCC1 ERC2 ETNPPL EXD1 ABHD12 DENND4C PIP4P2 PPP2R5A CFAP36 NDUFB3 SNX29
ACACB KCNF1 METTL15 SEC24D GPR85 YWHAZ EMC2 RGS4 TNC ITGA8 MAN2A1 VMP1 MCUB B3GNT2 ATP5MC3 APOL6 KLF6 RGMB CSTB GJA1 PLEKHG6 CDH2 FDFT1 SIK2 PLAAT1
CLXN DESI2 ADGRL2 DHX57 ESR1 TSPAN3 SERAC1 RHOU CDS2 TXLNB GOLIM4 SYNC NUBPL TTLL11 GATD1 CR1L LAMA4 MLH3 LRRC49 LRCH1 ACO2 SLC30A1 NPEPPS DENND2B MRC2
MEIS1 CEP170 TWIST1 CST6 HACE1 TAX1BP1 FTH1 NAA20 BMPR1A SLC16A9 BBS9 GIN1 MGMT FRK GSTM2 POLR3K ITPR2 YWHAG ADGRL4 FZD6 SYT10 PLXDC2 EEF1A2 CLSTN1 HAPLN1
LAMC2 HBP1 IPMK LAYN SPCS3 DIRAS2 CACHD1 VTA1 RPS15A CACNA1E NAV1 PPARD BMP4 TGIF1 HES1 KCNA4 PCDH9 SASH1 TMEM14A BFSP2 RASL11B TSC2 ALS2 MRPL13 USP20
GPC5 MCOLN2 LRBA SLC40A1 VEGFA SERPINB9 TTC9 NEK7 LRP8 ST3GAL4 POLQ PTCD1 TSKU ALOX5AP ST8SIA4 GZF1 SPATS2 KCNJ2 SLC44A3 ATP8B4 TALDO1 KIF1B MICU1 HHEX KRAS
KREMEN1 B3GALNT2 LPL ZMAT4 MRPL38 ZFAT NIT2 ECM1 TNFRSF1A CD247 EYA1 SORCS3 FLACC1 KLF9 F3 KIFAP3 BTG1 TENT4B NHSL1 FMNL2 GSTA3 MEGF9 IDH1 POLR2J ATL2
ST3GAL2 TANC1 SEC63 EYA4 HSD17B7 FAM13C UBL3 COIL GRIP2 PSMG1 PREX2 CR2 MAFF EPHB3 PPP1R12A ACYP1 ANKRD7 GSAP TANC2 NCOA7 CACNA2D3 H1-2 ARAP2 GDI2 NFYB
KLHL21 DDC SCEL UTRN LPP PPIF ZC3H11A PKD1 TMEM63A DOK1 TMC7 PAK6 ACAP2 CHPT1 MMS19 OSMR KIF2A FGD3 DAGLB MTAP GRB10 OPA1 PRRT3 SLC4A4 KIF26B
CTNND1 ZBTB8A PHTF2 ADAM23 TRIB1 RANBP6 EIF4E3 TMEM174 SULF1 CDH8 MYO16 TOMM20 PLRG1 DYNLRB2 CAP2 DCN CXCL5 NR2F2 CDKN3 CYTH3 KLF12 PJA2 TWF1 CD3G PAWR
DCAF6 STC2 CAMK1D FAM135B IRF2BP2 SLC22A12 SSC4D DIPK1A LDAF1 LYPD6B ATG16L2 ZNF148 PRKCD CCL8 IRS1 TBL1XR1 CLASP1 CYP39A1 PRKAR2B ADAMTSL4 PLA2G6 CDK19 SMC5 YPEL5 DAAM2
FBF1 BMP8A FRMD8 PTGS2 GRM1 BCAR3 NPNT GLI2 EIF3H WNT5A GVINP1 DTX4 ALDH1A1 INHBB SEMA6D ENAH LMNA SLC48A1 LMO7 KCTD17 CBR3 PRDX6 OPCML SQOR BRI3BP
ETS1 KCNAB1 GRID1 KLF5 ABCC5 RAB3C PRR13 ARHGDIB CCDC90B SYNE1 PDC BLVRB HTR7 NR1I4 EGLN3 SLC22A16 IL7 SEMA3E DHX35 GSTM4 GLYCAM1 NUDT13 UBC OIT3 LEMD3
LNPK ZBTB8B IGF2BP2 QPCT SLPI ABHD5 EXOC6 COL1A2 PTGR2 CDK5RAP2 PACC1 CLN5 FANCL AACS CPNE8 PLAUR OAT DAPP1 LILRB4 ENPP5 SLC20A2 CTSB ANK3 LMCD1 HINT3
SPRED1 PTPRM CAPN7 RCAN2 ABI1 SNX1 DCTD TKT ARHGAP18 RBFOX1 TXNRD1 PFDN1 AREG TGFB2 PEX2 P4HA1 PACSIN2 TTLL1 RBMY1A1 ZBTB48 PBX4 TSEN2 FGL2 TATDN3 MDFIC
IFIT3 PI15 IGFBP7 FETUB PELI2 RORB EFNB2 DHX40 SPATA19 PPP1R12B IGFBP3 C1GALT1 EFR3A SRXN1 MACF1 SCYL1 SOCS5 COLEC10 CRYBG1 PPM1H KDELR2 COL14A1 RIDA TFPI ZC3HAV1
DTWD1 LRP12 AKTIP MAPK8 RAB32 RSPO2 TNFRSF11B IRS2 TMEM179 OLA1 NOS1AP CAT CDH9 TTC36 ARHGAP5 CEBPB PBX1 DHX37 SIM2 CORO7 PIGK ZMIZ1 CDKN1A COPG1 EFL1
NSD1 COX6C ANKRD44 SERPINF1 MAGOHB AUTS2 ABCC2 DLX2 MC3R CRYZ TNRC6B IKBKG FBXL3 GCLM CATSPER1 SLC66A3 RNF141 CD9 STYK1 SLC30A10 CDC42EP3 FBXO33 LRIG2 CES1 ANGPT1
CTSO NCBP2 TPD52L1 GOLPH3 UBE4A SLC7A11 ADCY8 MID1 PAIP1 PARD6G DAP ADO NETO2 BABAM2 RXRA WAPL AKAP6 MAP4K3 GALK2 CD34 PDLIM3 CDC50CP NR1D2 RAF1 ADK
SERPINE1 PI4K2A ENC1 PSPC1 CGRRF1 TIAM2 LRP2 SRP9 WDR81 SH3BP5 FZD7 REV3L ASGR1 DDR2 EFNA5 IZUMO1 SORBS2 KLF4 BMPER WDR91 RPS12 SQSTM1 PIK3CD ADSS1 CRELD1
SLC41A2 CALHM5 PLAC8L1 PPP1R3A MRTFA MCFD2 PLN SOAT1 ZSCAN2 MAGI3 PLA2G4A NSMCE2 PTGR1 YAF2 GCLC AXIN2 RBFOX2 FBLIM1 MTMR12 OPRM1 BTBD3 ENTPD5 IPO13 POU4F1 PIK3CA
RABL2A LAPTM4B CDADC1 DSC3 EXT1 ANGEL1 GCNT1 CEP68 GADD45G SAMD4A BET1 CD302 CLCA3P FGF23 APOOL AMPD3 FNTA DLGAP1 CHORDC1 SEMA4A MTDH PYGB PTPRK LAMA2 IPO9
MAP3K9 TGM3 LAMC1 FOXD1 ZFAND2B MYCBP2 ADH7 FAM131B MARCKS AGA ROCK2 FYN MAFG GALR1 GSTM1 COL4A1 PDIA4 GOLPH3L TRPM8 MAOA PREP FNBP1 GABRP TBC1D14 MUC3A
CITED2 NUP88 FJX1 DPYD PDZRN3 GDNF TMEM44 SETBP1 SDCCAG8 RND3 SIX4 DUSP4 LYVE1 SENP5 ZDHHC17 PHF3 BTC SCYL3 PIK3CB RNF216 EEA1 TBCEL GRIA2 PTP4A1 SARAF
FOXA2 VPS8 MAF AOX1 LYPLAL1 RASGRP3 PCLO SCML4 NUAK1 HERC3 LHFPL2 ZRSR2P1 CALHM4 AK5 PAPPA FCSK CDKN2B YIPF5 SLC39A10 MRPL57 S1PR3 CLCN1 TCF7L2 RAB10 CLTC
SLC30A4 PRDX1 SNX4 EDNRB ARHGAP32 ABCA4 PITPNM1 VPS13A ACTL7B ATP1B1 MRPL33 CDH11 RASSF6 CHST11 FAM43A CILP2 MPEG1 AVPR1A GSTA4 VASN SCPEP1 MRPL14 SNX22 MKRN2 SORCS1
TMPRSS6 PRKG1 TENM1 ALG10B RBKS OSBPL8 CSMD3 SMAD3 SIPA1L2 PEX5L LMF1 C6 GRK5 ANKRD16 SERTAD3 TMEM108 ETS2 RPL5 AIP ST3GAL1 CHSY1 RALGPS2 NAPB LACTB VWA5B2
PRKAA1 CLEC1A TBXAS1 CLDN3 FLVCR1 ITGB2 ADD3 NALCN CACNA2D1 ADCY7 TTC33 ASB3 PCDH7 CUTC MGST2 TMEFF1 CNTN1 PKDCC TMTC3 PCTP
